# regulation of muscle cell differentiation

Organism: Homo sapiens
Source: Gene Ontology annotations
Aspect: biological process
Evidence codes: IDA direct assay; IEA electronic annotation; IMP mutant phenotype; ISS sequence or structural similarity

Any process that modulates the frequency, rate or extent of muscle cell differentiation.

Genes annotated directly (9):
- AKIRIN2 (akirin 2): involved in, IEA
- CAMK1 (calcium/calmodulin dependent protein kinase I): involved in, IDA PMID:11114197
- CCNT2 (cyclin T2): involved in, IDA PMID:16331689
- CDK9 (cyclin dependent kinase 9): involved in, IMP PMID:12037670
- IGF2 (insulin like growth factor 2): involved in, ISS; IEA
- MEGF10 (multiple EGF like domains 10): involved in, IMP PMID:22101682
- MYOCD (myocardin): involved in, IEA
- OR10J5 (olfactory receptor family 10 subfamily J member 5): involved in, ISS; IEA
- SUPT6H (SPT6 homolog, histone chaperone and transcription elongation factor): involved in, ISS; IEA

Further genes annotated to more specific terms (138):
BDNF NKX2-5 MIR590 MIR221 LAMA2 CEACAM5 MEF2C CYP26B1 MDM2 MYF6 ARRB2 ENG TMEM119 FGF9 NFATC1 MAPK11 RBPMS2 NACA NOTCH1 MIR424 GSK3B MIR22 ZBED6 MAPK14 NOTCH2
MIR222 PROX1 PDGFB CTDP1 MIR18A MIR133A1 MIR204 TCF23 PPARA MIR125B1 MIR208A GPER1 HEY2 PRKD1 IGF1 ACTN3 TGFB1 MYOD1 MIR19A YY1 SMAD4 DNMT1 MIR21 EFNB2 MIR133B
PRDM16 EFEMP2 RGS4 PAK1 RBM24 SMYD1 RGS2 RPL3L FOXP1 G6PD CAV3 MAML1 RBM4 MIR15B CTH NFATC3 OLFM2 EREG DLL1 RCAN1 PTBP1 ATP11A MIR199A1 NRG1 MYF5
MIR100 SIK1 SOX6 PIAS1 PIEZO1 EDN1 MIR145 HDAC9 FZD7 MIR206 MYLK3 GSK3A TBX1 DMPK SRF AKAP6 HDAC4 KIT FOXO4 WNT3A SOD2 TOMM70 MIR1-1 MYOG NID1
FRS2 KAT2A NOTCH4 MIR26A1 LMOD3 SHH LAMB2 BMP2 XBP1 MECP2 MAPK12 NFATC2 SHOX2 BMP10 MMP14 BHLHA15 CCN3 MIR199B MIR19B1 LAMB1 ID2 FGFR2 MIR34A BHLHE41 SIRT1
FBXO22 MIR200B LAMC1 MIR140 HDAC5 PDCD4 BMP4 MIR499A SMARCD3 LAMA1 MESP1 DKK1 HEY1

Identifier: GO:0051147
Parent terms: is a regulation of cell differentiation
Regulates: regulates muscle cell differentiation
Child terms with annotated genes: negative regulation of muscle cell differentiation (61); positive regulation of muscle cell differentiation (77); regulation of smooth muscle cell differentiation (45); regulation of striated muscle cell differentiation (83)
